retinal degeneration
Homo sapiens, Harmonizome dataset DISEASES Experimental Gene-Disease Association Evidence Scores

Set type: disease
Association: gene-disease associations by integrating evidence from experimental studies
Measurement: genetic association by data aggregation from genome-wide association and other genetic association studies

Genes (67):
CFH, HTRA1, SKIC2, TGFBR3, LOXL1, CFB, APOC1, ATOH7, MTAP, CDKN2B, COL8A1, TNFRSF10A, CARD10, PLEKHA7, SIX1, NOTCH4, IER3, CAV1, SLC16A8, LIPC, TGFBR1, MCUB, RAD51B, NELFE, CFI,
ZFPM2, COL11A1, TNXB, ATF6B, SRBD1, ADAMTS9, CETP, VEGFA, DCLK1, C3, GAS7, FRK, FOXO1, CHEK2, TMCO1, NT5DC1, REST, B3GLCT, COL10A1, BCAS3, COL5A1, RERE, TXNRD2, ARID3A, NCKAP5,
STOML1, MCHR2, TOMM40, TBC1D21, NDST4, NECTIN2, AMY1A, SCPEP1, MBL2, ELOVL5, TYR, MIR29B2CHG, NMRK2, POSTN, RAB30, CLIC5, GLI3
